Organism: Caenorhabditis elegans
Source: Gene Ontology annotations
Aspect: molecular function
Evidence codes: IBA biological aspect of ancestor; IDA direct assay; IEA electronic annotation; ISS sequence or structural similarity

Genes annotated directly (9):
- helq-1: enables, IEA; ISS
- him-6: enables, IDA PMID:25036527; IEA; ISS; IBA
- K02F3.12: enables, IEA; ISS; IBA
- mcm-2 (DNA replication licensing factor MCM2): contributes to, IBA
- mcm-5 (DNA replication licensing factor mcm-5): contributes to, IBA
- rcq-5: enables, IEA; IBA
- rha-1: enables, IBA
- wrn-1: enables, IDA PMID:18558712; IDA PMID:22257160; IEA; ISS; 1 more
- xpb-1: enables, IEA; IBA

Further genes annotated to more specific terms (1):
- mcm-6 (DNA replication licensing factor mcm-6)

GO term: 3'-5' DNA helicase activity
Unwinding a DNA helix in the direction 5' to 3', driven by ATP hydrolysis.
Identifier: GO:0043138
Synonyms: 3' to 5' DNA helicase activity; ATP-dependent 3' to 5' DNA helicase activity; ATP-dependent 3'-5' DNA helicase activity
Parent terms: is a DNA helicase activity
Child terms with annotated genes: single-stranded 3'-5' DNA helicase activity (1)
